# galactose binding

Organism: Candida parapsilosis CDC317
Source: Gene Ontology annotations
Aspect: molecular function
Evidence codes: ISS sequence or structural similarity

Binding to aldohexose galactose (galacto-hexose), a common constituent of many oligo- and polysaccharides.

Genes annotated directly (1):
- REP1 (Rep1p): enables, ISS PMID:36723430

Identifier: GO:0005534
Parent terms: is a monosaccharide binding
